zona incerta complex
Mus musculus (genes given as human orthologs), Harmonizome dataset Allen Brain Atlas Adult Mouse Brain Tissue Gene Expression Profiles

Set type: tissue
Association: gene-tissue associations by differential expression of gene across tissues
Measurement: gene expression by in situ hybridization

High expression (57):
- TIPRL (TOR signaling pathway regulator)
- KRT31 (keratin 31)
- PCDHB3 (protocadherin beta 3)
- IQCK (IQ motif containing K)
- FRMPD2 (FERM and PDZ domain containing 2)
- RABGAP1L (RAB GTPase activating protein 1 like)
- HSF5 (heat shock transcription factor 5)
- FPR2 (formyl peptide receptor 2)
- EHF (ETS homologous factor)
- JAG1 (jagged canonical Notch ligand 1)
- LRRC72 (leucine rich repeat containing 72)
- WDR38 (WD repeat domain 38)
- C6orf15 (chromosome 6 open reading frame 15)
- HCRT (hypocretin neuropeptide precursor)
- SLC8B1 (solute carrier family 8 member B1)
- OR7A17 (olfactory receptor family 7 subfamily A member 17)
- GJB3 (gap junction protein beta 3)
- MYNN (myoneurin)
- VSIG8 (V-set and immunoglobulin domain containing 8)
- CTRC (chymotrypsin C)
- C1orf56 (chromosome 1 open reading frame 56)
- NOX4 (NADPH oxidase 4)
- TERB1 (telomere repeat binding bouquet formation protein 1)
- LY96 (lymphocyte antigen 96)
- PITX2 (paired like homeodomain 2)
- PLA2R1 (phospholipase A2 receptor 1)
- SYCP1 (synaptonemal complex protein 1)
- RGR (retinal G protein coupled receptor)
- NUP155 (nucleoporin 155)
- PMCH (pro-melanin concentrating hormone)
- KRT16 (keratin 16)
- CCDC78 (coiled-coil domain containing 78)
- SPAG16 (sperm associated antigen 16)
- DSG4 (desmoglein 4)
- BACH2 (BACH transcriptional regulator 2)
- RASL12 (RAS like family 12)
- DYTN (dystrotelin)
- ADRA2A (adrenoceptor alpha 2A)
- LCN8 (lipocalin 8)
- PYY (peptide YY)
- OXNAD1 (oxidoreductase NAD binding domain containing 1)
- ARHGAP6 (Rho GTPase activating protein 6)
- WFDC5 (WAP four-disulfide core domain 5)
- SWSAP1 (SWIM-type zinc finger 7 associated protein 1)
- POU4F3 (POU class 4 homeobox 3)
- RILP (Rab interacting lysosomal protein)
- RDH14 (retinol dehydrogenase 14)
- C5AR2 (complement C5a receptor 2)
- COX7A2L (cytochrome c oxidase subunit 7A2 like)
- MRPL57 (mitochondrial ribosomal protein L57)
- ODAD4 (outer dynein arm docking complex subunit 4)
- PLB1 (phospholipase B1)
- CLEC4G (C-type lectin domain family 4 member G)
- VASH2 (vasohibin 2)
- SDHAF3 (succinate dehydrogenase complex assembly factor 3)
- PGM5 (phosphoglucomutase 5)
- NSMCE3 (NSE3 component of SMC5/6 complex)

Low expression (163):
LRRC30, KLF11, STK17B, OAS2, H3C15, FOXS1, CIMIP4, PRND, TMTC3, ELAPOR2, KBTBD12, RPGRIP1L, CCDC39, SYT5, RPE65, DIPK2A, XKR9, SCN3A, LRRC52, LEP, LPAR5, UBE2U, GLOD5, ZNF627, TMEM190,
MTRFR, CIB1, DHRS9, SLC24A4, RGSL1, AMBP, CDKL4, HEBP2, BANF2, TMEM231, MAGEB5, DMRTA1, HSD3B1, TATDN3, ADAM18, CCDC18, KRT75, FSIP1, PARD3B, PCLAF, BRCC3, LOC101929327, TXLNG, PGAP3, MRGPRG,
EQTN, SPMIP8, TOMM40, TMEM255B, ZDHHC19, CA1, TUT4, OR4C45, ARL14, BLZF1, SEPHS2, NEUROG2, METTL4, GPR156, BOLA1, ORMDL2, NCCRP1, CENPO, LRRC43, SLC25A31, RTL4, ITPR3, CCDC57, OR1D2, OCSTAMP,
SYCP3, A1CF, RSBN1L, OR56A4, CYP4F2, SPX, NMRK2, C8orf58, PON3, ADORA2A, CACNG1, AOC3, RAD51C, SOX5, CALR3, SLC6A14, SUN3, C16orf95, ACER1, C2orf81, RGS18, MORN5, P2RX2, HOXD13, OR1S1,
CIDEB, IL5RA, ELF3, OMP, TECRL, BCLAF3, KCNH3, CIMIP5, ATP10B, SH3BGRL, PARP4, TIPARP, NFAM1, MMP27, VIPR2, COBLL1, DUSP13B, MED9, HYKK, HSD17B14, ASB5, NETO2, HOXA6, SLC46A1, RNASEH1,
FBXL18, RASEF, AGR3, SCGB3A2, PRRX1, TSLIG3B, PCDHGB1, MEOX1, CFAP65, DHX35, RNF20, ALPK2, FANCD2OS, UTS2B, COX4I2, KNTC1, AFF1, RPP25L, PDE1C, POU2F3, UMODL1, NEK6, FSCN3, REG3A, C2orf76,
PGR, CFI, REM1, PDIA2, OGG1, VPS13C, HUNK, MTBP, SDR42E1, GRK4, KRT35, C1orf162, ZNF800
